Organism: Mus musculus
Source: miEAA, GO Annotations indirect mature

microRNAs (28):
mmu-miR-297b-3p, mmu-miR-466n-3p, mmu-miR-467g, mmu-miR-466f-3p, mmu-miR-466a-3p, mmu-miR-669f-3p, mmu-miR-3971, mmu-miR-875-5p, mmu-miR-214-3p, mmu-miR-15a-5p, mmu-miR-466d-3p, mmu-miR-181a-5p, mmu-miR-329-3p, mmu-miR-6380, mmu-miR-669m-3p, mmu-miR-467f, mmu-miR-331-3p, mmu-miR-3475-3p, mmu-miR-761, mmu-miR-3074-1-3p, mmu-miR-669c-3p, mmu-miR-1927, mmu-miR-362-3p, mmu-miR-466q, mmu-miR-466e-3p,
mmu-miR-3076-3p, mmu-miR-466l-3p, mmu-miR-511-3p

microRNA set: Golgi cis cisterna (GO:0000137)
